Organism: Homo sapiens
Source: Human Phenotype Ontology gene annotations

Genes with this phenotype in their diseases (11):
- GATA4 (GATA binding protein 4): 46,XY partial gonadal dysgenesis (ORPHA:251510, occasional)
- SRY (sex determining region Y): 46,XY partial gonadal dysgenesis (ORPHA:251510, occasional)
- NR0B1 (nuclear receptor subfamily 0 group B member 1): 46,XY partial gonadal dysgenesis (ORPHA:251510, occasional)
- WWOX (WW domain containing oxidoreductase): 46,XY partial gonadal dysgenesis (ORPHA:251510, occasional)
- DHX37 (DEAH-box helicase 37): 46,XY partial gonadal dysgenesis (ORPHA:251510, occasional)
- NR5A1 (nuclear receptor subfamily 5 group A member 1): 46,XY partial gonadal dysgenesis (ORPHA:251510, occasional)
- WT1 (WT1 transcription factor): Frasier syndrome (OMIM:136680, 1/1); 46,XY partial gonadal dysgenesis (ORPHA:251510, occasional); Denys-Drash syndrome (OMIM:194080)
- ZFPM2 (zinc finger protein, FOG family member 2): 46,XY partial gonadal dysgenesis (ORPHA:251510, occasional)
- VAMP7 (vesicle associated membrane protein 7): 46,XY partial gonadal dysgenesis (ORPHA:251510, occasional)
- MAP3K1 (mitogen-activated protein kinase kinase kinase 1): 46,XY partial gonadal dysgenesis (ORPHA:251510, occasional)
- SOX9 (SRY-box transcription factor 9): 46,XY partial gonadal dysgenesis (ORPHA:251510, occasional)

Phenotype: Ovarian gonadoblastoma
The presence of a gonadoblastoma of the ovary.
Identifier: HP:0000149
Synonyms: Gonadoblastoma, female
Parent terms: is a Gonadoblastoma; is a Ovarian neoplasm
